actin filament organization
Bos taurus, Gene Ontology annotations

A process that is carried out at the cellular level which results in the assembly, arrangement of constituent parts, or disassembly of cytoskeletal structures comprising actin filaments. Includes processes that control the spatial distribution of actin filaments, such as organizing filaments into meshworks, bundles, or other structures, as by cross-linking.

Identifier: GO:0007015
Synonyms: actin filament organisation
Parent terms: is a supramolecular fiber organization; part of actin cytoskeleton organization
Child terms with annotated genes: actin polymerization or depolymerization (33); skeletal muscle thin filament assembly (4); actin nucleation (19); actin filament network formation (5); actin crosslink formation (9); actin filament bundle organization (40); cardiac muscle thin filament assembly (1); actin filament branching (1)
Aspect: biological process
Evidence codes: IBA biological aspect of ancestor; IEA electronic annotation; ISS sequence or structural similarity

Genes annotated directly (3):
- CDC42 (cell division cycle 42): involved in, ISS; IBA
- RAC1 (Rac family small GTPase 1): involved in, IEA; ISS; IBA
- ERMN (ermin): involved in, IEA; IBA

Genes annotated directly: involved in, IBA (46):
TMOD1, RHOH, XIRP2, TPM2, CNN2, TMOD4, ELMO2, MYO1C, MYO1D, MARCKSL1, CORO1A, ARHGAP36, ELMO3, RHOU, TPM1, MYO1A, CNN1, RAC2, KASH5, RHOC, ARHGAP6, TRPV3, CORO2B, TMOD3, RHOV,
CAP1, CORO2A, TMOD2, MNMIP1, RHOB, A0A3Q1LKJ1, CORO1B, RHOBTB2, TAGLN2, MYO5C, MYO7A, PPP1R9B, MYO6, MARCKS, RHOBTB1, TAGLN3, TPM3, CNN3, ACTC1, RND2, SHROOM2

Genes annotated directly: involved in, IEA (25):
A0A3Q1LTD7, A0ABI0P1U5, AQP2, ARHGAP12, ARHGAP25, ARHGEF2, AVIL, BCAR1, CGNL1, FSCN1, FSCN2, FSCN3, GSN, HCLS1, INPPL1, KPTN, MAD2L2, PACSIN1, SCIN, SH3BP1, TMSB10, TMSB4, WAS, WASL, WHAMM

Genes annotated directly: involved in, ISS (4):
NLRP5, OOEP, CFL1, EMP2

Genes annotated directly: involved in, IBA; IEA (5):
- CORO7 (coronin 7)
- MYO1F (myosin IF)
- RHOD (ras homolog family member D)
- RHOF (ras homolog family member F, filopodia associated)
- RND1 (Rho family GTPase 1)

Further genes annotated to more specific terms (81):
A0ABI0NK72, ACTA1, ACTA2, ACTR2, ACTR3, ACTR3B, ADD2, AIF1, ANG, ARPC1A, ARPC1B, ARPC2, ARPC3, ARPC4, ARPC5, ARPC5L, BAIAP2, BAIAP2L1, BAIAP2L2, BLOC1S6, CAPG, CATIP, CFL2, COBL, CUL3,
DIAPH1, DIAPH2, DIAPH3, DMTN, DNM2, DSTN, EFHD2, EPS8, ESPN, ESPNL, EZR, FAM171A1, FHDC1, FMN1, GAS2L1, GAS2L2, GAS2L3, GHRL, ILK, IQGAP2, ITGB5, JMY, KCTD13, LCP1, LIMA1,
LIMD2, LOC614741, LUZP1, MICAL1, MICAL2, MICAL3, MSRB1, NEBL, PLS1, PLS3, PROX1, RFLNA, RFLNB, RHOA, SPIRE1, SPIRE2, SRC, SVIL, SWAP70, TCAP, TNFAIP1, TTC17, TWF1, VASP, VIL1,
VILL, WASHC1, WASHC3, WDR1, WIPF3, ZYX
